# 21U-RNA binding

Organism: Caenorhabditis elegans
Source: Gene Ontology annotations
Aspect: molecular function
Evidence codes: IPI physical interaction

Binding to a 21U-RNA, a 21-nucleotide RNA characterized by a uridine 5'-monophosphate and a modified 3' end resistant to periodate degradation. 21U-RNAs are derived from distinct, autonomously expressed loci within the genome.

Genes annotated directly (1):
- prg-1 (Piwi-like protein 1): enables, IPI with 21ur-1, 21ur-3342 PMID:18571452

Complexes and other annotated entities (1):
- PETISCO, pid-1 variant: enables, IPI PMID:31147388

Identifier: GO:0034583
Parent terms: is a RNA binding
